centralspindlin complex
Bos taurus, Gene Ontology annotations

A heterotetrameric protein complex playing a key role in the formation of the central spindle in mitosis. Made up of two molecules each of a mitotic kinesin (ZEN-4 in Caenorhabditis elegans or MKLP1 in mammals) and of two molecules each of a GTPase activating protein (GAP) factor (CYK-4 in Caenorhabditis elegans or MgcRacGAP in mammals).

Identifier: GO:0097149
Parent terms: is a intracellular protein-containing complex; part of mitotic spindle
Aspect: cellular component
Evidence codes: IBA biological aspect of ancestor; IEA electronic annotation

Genes annotated directly (2):
- ECT2 (epithelial cell transforming 2): part of, IEA
- RACGAP1 (Rac GTPase activating protein 1): part of, IBA
